PFKFB1
Homo sapiens, Harmonizome dataset NURSA Protein-Protein Interactions

6-phosphofructo-2-kinase/fructose-2,6-biphosphatase 1. This gene encodes a member of the family of bifunctional 6-phosphofructo-2-kinase:fructose-2,6-biphosphatase enzymes. The enzyme forms a homodimer that catalyzes both the synthesis and degradation of fructose-2,6-biphosphate using independent catalytic domains. Fructose-2,6-biphosphate is an activator of the glycolysis pathway and an inhibitor of the gluconeogenesis pathway. Consequently, regulating fructose-2,6-biphosphate levels through the activity of this enzyme is thought to regulate glucose homeostasis. Multiple alternatively spliced transcript variants have been found for this gene. [provided by RefSeq, Nov 2012] (NCBI Entrez Gene Database, 5207)

Link: http://www.ncbi.nlm.nih.gov/gene/5207
Set type: interacting protein
Association: protein-protein associations by co-occurrence of proteins in complexes recovered using IP-MS
Measurement: protein complex by immuno-precipitation followed by mass spectrometry

Genes (3):
CCDC106, RAD1, LGALS7B
